bovine alphaherpesvirus 1: curated Gene Ontology annotations
Source: UniProt-GOA
Evidence codes: IDA direct assay; IMP mutant phenotype; IPI physical interaction

negative regulation of interferon-beta production (biological process, GO:0032688)
- UL47 (Tegument protein UL47): involved in, IMP PMID:26889034

phosphorylation (biological process, GO:0016310)
- US3 (Protein kinase domain-containing protein): involved in, IMP (has input UniProtKB:P30022) PMID:20016039

positive regulation of gene expression (biological process, GO:0010628)
- BICP0 (E3 ubiquitin-protein ligase ICP0): involved in, IMP (has input UniProtKB:P14378) PMID:16760386

positive regulation of viral genome replication (biological process, GO:0045070)
- BICP0: involved in, IMP PMID:21191019

protein autophosphorylation (biological process, GO:0046777)
- US3: involved in, IMP PMID:20016039

symbiont-mediated suppression of host type I interferon-mediated signaling pathway (biological process, GO:0039502)
- UL47: involved in, IMP PMID:26889034

host cell cytoplasm (cellular component, GO:0030430)
- Q65819 (Tegument protein VP16 homolog): located in, IMP PMID:10684304
- UL47: located in, IMP PMID:26889034
- US3: located in, IMP PMID:20016039

host cell nucleus (cellular component, GO:0042025)
- Q65819: located in, IMP PMID:10684304
- UL47: located in, IMP PMID:26889034; located in, IMP PMID:19692545
- BICP0: located in, IDA PMID:16760386
- US3: located in, IMP PMID:20016039
- BICP22 (Transcriptional regulator ICP22 homolog): located in, IMP PMID:16352405

identical protein binding (molecular function, GO:0042802)
- US3: enables, IPI with UniProtKB:Q76PF3 PMID:20016039

protein binding (molecular function, GO:0005515)
- Q65819: enables, IPI with UniProtKB:Q77CA9 PMID:10684304; enables, IPI with UniProtKB:Q77CA9 (occurs in host cell perinuclear region of cytoplasm; occurs in host cell nucleus) PMID:10684304
- UL47: enables, IPI with UniProtKB:P42224 PMID:26889034; enables, IPI with UniProtKB:B0JYL6 PMID:26889034; enables, IPI with UniProtKB:P67868 PMID:19692545
- BICP0: enables, IPI with UniProtKB:Q09472 PMID:16760386; enables, IPI with UniProtKB:E1B8D6 PMID:16760386
- BICP4 (Transcriptional regulator ICP4): enables, IPI with UniProtKB:Q4VW77 PMID:19692545
- US3: enables, IPI with UniProtKB:Q76PF3 PMID:20016039; enables, IPI with UniProtKB:P30022 PMID:20016039; enables, IPI with UniProtKB:P30022 (occurs in host cell nucleus) PMID:20016039
- BICP22: enables, IPI with UniProtKB:E1BHE1 PMID:16352405; enables, IPI with UniProtKB:Q0VD32 PMID:16352405; enables, IPI with UniProtKB:F1MQ85 PMID:16352405
